R2TP complex
Xenopus tropicalis, Gene Ontology annotations

A highly conserved protein complex comprised of two ATP-dependent DNA helicases (Rvb1p and Rvb2p in yeast, Pontin52 and Reptin52 in humans), Pih1p in yeast or PIH1D1 in humans, and Tah1 in yeast or RPAP3 in humans. The complex associates with Hsp90 and is thought to have a role in assembly of large protein or protein/nucleic acid complexes. In this role it is involved in multiple processes such as box C/D snoRNP biogenesis, phosphatidylinositol-3 kinase-related protein kinase (PIKK) signaling, RNA polymerase II assembly, and others.

Identifier: GO:0097255
Parent terms: is a protein-containing complex
Aspect: cellular component
Evidence codes: IBA biological aspect of ancestor

Genes annotated directly: part of, IBA (4):
- pih1d1 (PIH1 domain containing 1)
- pih1d2 (PIH1 domain containing 2)
- ruvbl1 (RuvB like AAA ATPase 1)
- ruvbl2 (RuvB like AAA ATPase 2)
